Transcription factor: Myod1 (myogenic differentiation 1) (part 2 of 7)
Species: Mus musculus
Database: UniBind robust binding sites
Method: ChIP-seq peaks with a well-placed motif match, within 1000 bases of a transcription start site; from most of the collection's experiments

Genes with a site, most supported first, continued:
Lrrfip2, Arpp21, Nap1l2, ENSMUSG00000102207, Psmd10, Atg4a, Acot9, Arhgap6, Jph1, Gm37580, Rfx8, Tmem182, ENSMUSG00000041878, Gls, Arpc2, ENSMUSG00000094834, Gm38277, Tnfrsf11a, Gm28466, Insig2, Gm37174, ENSMUSG00000096712, Lgr6, Cdc73, Tpr,
Odr4, 2810414N06Rik, Rgs8, Abl2, Ccdc181, Sft2d2, Usp21, Desi2, Cnih4, Susd4, Mtarc2, Gm37896, Atf3, Hivep2, Reps1, Nhsl1, ENSMUSG00000087400, Epb41l2, Sobp, 9030612E09Rik, Ascc3, ENSMUSG00000112843, Gm36595, Duxf3, ENSMUSG00000055958,
Tysnd1, Ccar1, Slc5a4a, Pttg1ip, Palm, Gamt, Gna11, Igf1, Trhde, ENSMUSG00000084865, Best3, Rassf3, Kics2, R3hdm2, Atp5f1b, ENSMUSG00000111947, Baz2a, Gm26347, Gdf11, Slc35e4, Rhbdd3, Ogdh, Ccm2, Vwc2, Cobl,
Cep68, Sanbr, ENSMUSG00000073052, Ttc1, Cyfip2, Zfp354b, Irf1, Zfp39, ENSMUSG00000086063, Myocd, Mir6406, Vamp2, Slc2a4, Spns2, Ube2g1, Foxn1, Ggnbp2, Gm11439, Vmp1, Ptrh2, Trim25, Ormdl3, Casc3, Krtap4-6, Krtap4-23,
Krtap4-27, Krtap9-22, Naglu, Bloodlinc, Hexim1, Mrc2, ENSMUSG00000085985, Kif19a, Jpt1, Itgb4, Rhbdf2, Cbx8, Hbp1, Gm17056, Ifrd1, Gm7008, ENSMUSG00000114166, Pnpla8, Gm47096, Nrcam, Egln3, Atl1, Map4k5, Frmd6, ENSMUSG00000113900,
Dhrs7, Garin2, Ptgr2, Esrrb, Gm15745, Ttc7b, Crip2, ENSMUSG00000053499, Klf6, Gm47514, Gm48374, Zmynd11, Lyst, Serpinb1a, Psmg4, Gm47730, Nhlrc1, Susd3, Ippk, Macroh2a1, Gas1, Zfp738, D030007L05Rik, Mctp1, Gm48133,
Pik3r1, Kctd6, Psmd6, Gm7084, ENSMUSG00000114937, Dnajc9, Dennd6a, Lrtm1, Gm49084, Ncoa4, Bmpr1a, ENSMUSG00000115209, Ktn1, Naa30, Mrpl52, Gm49130, Mtmr6, Stmn4, Dpysl2, Gm5464, Utp23, Sntb1, Gm15943, Tmem65, Gm7691,
ENSMUSG00000099958, Them6, Hgh1, Kcnj4, Gm49520, Snord83b, Sgsm3, ENSMUSG00000116409, Trmu, Gm49548, Pim3, Yaf2, Slc38a1, Slc48a1, Asb8, Arf3, Prpf40b, Lima1, Copz1, Gm33155, Atp6v1a, Ccdc80, Gm15638, Adamts1, Morc3,
ENSMUSG00000116927, ENSMUSG00000088269, Afdn, Zfp13, Abca17, Dusp1, Gm20468, Ggnbp1, Bak1, ENSMUSG00000002250, ENSMUSG00000117575, Cyp4f41-ps, Zfp472, Atp6v1g2, Nfkbil1, Kat2b, Vmac, Pja2, Zbtb14, ENSMUSG00000117069, Rpl21-ps7, Cox7a2l, Rab18, Ercc3, Reep2,
Lrrtm2, Pura, Spry4, ENSMUSG00000118257, Ppp2r2b, Gm50104, Gm36092, Mbd2, Mapk4, Gm9925, ENSMUSG00000024869, Nudt8, 4833408A19Rik, Snx32, Syvn1, Mark2, Mrpl16, D030056L22Rik, 2410080I02Rik, Dmrt3, Vldlr, Plpp6, Spata6l, Pdlim1, Arhgap19,
Kcnip2, Fbxl15, Add3, Dusp5, Gm50394, Vwa2, ENSMUSG00000092655, Il15ra, Etl4, Enkur, Thnsl1, Dph7, Mrpl41, Nrarp, Lrrc26, Edf1, Tmem250, Gm22516, Fubp3, Gm13442, Nron, Ttll11, ENSMUSG00000108210, Nr6a1, Tanc1,
Tlk1, Chn1, Chn1os1, Tspan18, Cd82, Ldlrad3, Lmo2, Gpr176, Chac1, Fahd2a, Chchd5, Gpcpd1, Flrt3, ENSMUSG00000084935, Mapre1, 1700003F12Rik, Trp53inp2, Zhx3, Lpin3, Gm14271, Mtfr1, Gyg1, Actrt3, 6430590A07Rik, Larp1b,
Elf2, Naa15, ENSMUSG00000104339, Nbea, Schip1, ENSMUSG00000103564, Msto1, Ube2q1, 4632404H12Rik, ENSMUSG00000104973, Gstm1, Sort1, Gm12523, Dph5, A930005H10Rik, Gpr88, Cnn3, Arsj, Manba, Lmo4, Dnajb4, Rabggtb, Gm43400, Plag1, Chchd7,
Ube2j1, 4933421O10Rik, Hint2, Gm829, Klf4, Ctnnal1, Lurap1l, Plin2, Patj, Alg6, Gm12802, Cc2d1b, Gm12743, Eri3, Trit1, AU040320, Ncdn, Gm13031, Plekhg5, Tmem278, Abcb1b, Gm5106, Abcb4, ENSMUSG00000088359, Gm43566,
ENSMUSG00000086729, 1700096K18Rik, Dpp6, Gm43808, Zfp513, Ywhah, Nsd2, Fam193a, Sh3bp2, D5Ertd579e, Man2b2, Gm43020, Anapc4, Stim2, Dcun1d4, Mrpl1, Prdm8, ENSMUSG00000089809, Pgam5, Acacb, Sppl3, ENSMUSG00000107353, Acad10, Brap, ENSMUSG00000104932,
Fis1, Ache, Gm42456, ENSMUSG00000107271, ENSMUSG00000106674, Pon2, Ptn, Zc3hav1l, Fam221a, Nod1, Vamp5, Rab11fip5, Pcyox1, Gm44123, Iqsec1, ENSMUSG00000108574, Nr2c2, Slc25a26, Nup50l, Tmf1, Pdzrn3, Gm44079, Rasgef1a, Cecr2, Tpi1,
2310001H17Rik, 2810454H06Rik, Ddx47, Cmas, C2cd5, Napa, Calm3, Irf2bp1, Cic, Cxcl17, Dyrk1b, Supt5, Pak4, 1700020L13Rik, Wdr62, Usf2, Lsm14a, ENSMUSG00000108732, ENSMUSG00000086631, Gm45091, Klk11, Fuz, Prmt1, ENSMUSG00000109602, Gm45487,
Ube3a, 1700112J16Rik, Idh2, Rccd1, Gm44916, ENSMUSG00000080748, Omp, ENSMUSG00000109002, Plekhb1, Trim68, Gm45527, Apbb1, Gm45236, Slc5a11, Taok2, Tial1, Gm32816, Pgghg, Tspan4, Polr2l, ENSMUSG00000089731, LTO1, Bc1, Arglu1, Mir7654,
Gm32540, Ankrd10, Mir7238, Erich1, ENSMUSG00000053979, Nsd3, Vps37a, Cnot7, Mfap3l, Arrdc2, Mmaa, ENSMUSG00000097174, ENSMUSG00000110580, 4921524J17Rik, 1700051O22Rik, Adcy7, Cyld, Usb1, Zfp319, 1600027J07Rik, Thap11, Bcar1, Dnaaf1, Hsdl1, Usp10,
ENSMUSG00000092329, Cox4i1, Emc8, Gm27021, Map1lc3b, ENSMUSG00000097812, Fut4, Gm16164, Gm27240, Gm10686, Gm24166, ENSMUSG00000110773, Idh3a, Pias1, Aagab, Iqch, Usp3, Tmod3, Elovl5, Gm47430, Htr1b, Dipk2a, Gm16262, Atp1b3, Rbm15b,
Sema3f, Plxnb1, Gm42470, Golga4, Slc35a2, Snx12, Pcmtd1, Hs6st1, Map4k4, Mrps9, Col5a2, Bmpr2, Vwc2l, Asic4, Mir5126, Gm19582, Gm38365, Agap1, Ppp1r7, Farp2, Dyrk3, Mybph, Timm17a, Ipo9, Gm37115,
Scyl3, Gm32391, Igsf8, Dusp23, ENSMUSG00000103367, Acbd3, Shprh, Txlnb, Tnfaip3, Frk, Gm47389, Gm23223, Slc29a3, Gm16143, Sirt1, Csnk1g2, Mknk2, Mfsd12, Fzr1, Btg1, Avpr1a, Gm30539, Dgka, Gm11956, Nefh,
Urgcp, Fignl1, Aftph, B3gnt2, Stk10, Mgat4b, Vdac1, Rad50, Nt5m, Specc1, ENSMUSG00000055134, P2rx5, Tsr1, Gm28180, ENSMUSG00000087059, Ssh2, Nlk, Med13, Itga3, Krtap4-22, P3h4, Mlx, Rnd2, Asb16, Fam171a2,
ENSMUSG00000092641, Kansl1, 1810010H24Rik, Slc25a19, Tsen54, Septin9, Tmc6, Cyth1, Timp2, C1qtnf1, Narf, Rhob, ENSMUSG00000097627, Kcnf1, Sox11, Dus4l, Cog5, Nampt, Nova1, Ap4s1, 9330151L19Rik, Gm49383, Ppm1a, Susd6, Gm47941,
Sipa1l1, Ltbp2, Zc3h14, Ccdc88c, Slc25a29, Mir667, Tecpr2, Cinp, Klc1, Lgals8, Gm48356, Uqcrfs1, Gm29458, Card19, Gadd45g, Nsd1, Prelid1, Dbn1, Fam193b, B4galt7, Gm48488, Rhobtb3, Lysmd3, Hmgcr, Gm5086,
Gpbp1, A430090L17Rik, Isl1, Parp8, Dnase1l3, Atxn7, Il3ra, Ppp3cb, 1810062O18Rik, Bap1, Phf7, Gm17110, ENSMUSG00000115275, Ap5m1, Exoc5, Pip4p1, Lats2, Sacs, Xkr6, Extl3, Vwa8, ENSMUSG00000115204, Zfp622, Ncald, Atp6v1c1,
Cthrc1, Zfpm2, Mtss1, Gm25628, Sla, Zfat, Arc, Gpaa1, 1110038F14Rik, Apol9b, Txn2, Pick1, Gm49486, Ppara, Slc2a13, Ano6, Gm49173, Rapgef3, ENSMUSG00000116311, Prm1, ENSMUSG00000116936, Camk2n2, Vps8, Tmem41a, Atp13a3,
Osbpl11, Tbc1d23, Cmss1, Robo2, Gm49722, 6530411M01Rik, Lix1, Zfp54, Bicdl2, Prss30, Tbc1d24, Tsc2, Nthl1, Rpl3l, Mapk8ip3, Zfp870, Cyp4f13, Zfp563, Ddah2, ENSMUSG00000086867, Ppp1r18, Adgrf2, Runx2, ENSMUSG00000096425, Gm17080,
Mrpl14, Tmem63b, ENSMUSG00000089208, Plcl2, Nrtn, Dreh, Dpy30, ENSMUSG00000117628, Calm2, Gm10556, Kif5b, ENSMUSG00000117519, Rock1, Gprasp3, Dtna, ENSMUSG00000097413, Cdc25c, ENSMUSG00000097755, Gm19500, ENSMUSG00000084642, Sec11c, Zbtb7c, Siglec15, Zfp516, Aldh3b1,
Pitpnm1, Rps6kb2, Carns1, Ccdc85b, Ap5b1, Znhit2, Tm7sf2, Men1, Plaat3, Lrrc10b, Ms4a18, Ak3, Minpp1, Gm54639, Fra10ac1, Tctn3, Hps1, Gm16244, Sec61a2, ENSMUSG00000085818, C1ql3, Arhgap21, Dnlz, ENSMUSG00000086779, Inpp5e,
Surf4, Stkld1, Tsc1, Zdhhc12, Tor1a, Zbtb43, Pbx3, Orc4, Mbd5, Pkp4, Gca, Cobll1, ENSMUSG00000086881, Ssb, Nfe2l2, E030042O20Rik, Phf21a, Mapk8ip1, Actc1, Bahd1, Ppp1r14d, Gm14029, Gm36967, Rrbp1, Gins1,
ENSMUSG00000079001, 4930405A21Rik, Dbndd2, Elmo2, Znfx1, Rbm38, Rab22a, Ppp4r1l-ps, Vapb, Npepl1, Nkain4, Gm14341, Mrps28, Ythdf3, ENSMUSG00000048106, Jade1, Setd7, Ufm1, Pdgfc, Glt28d2, Gm37240, ENSMUSG00000106508, Gm37025, Shc1, Them4,
Mrpl9, Oaz3, Gm42743, H3c13, H2bc18, Chd1l, Gm43075, ENSMUSG00000106455, Gclm, ENSMUSG00000080330, 1110002E22Rik, Trmt10a, ENSMUSG00000065463, Chd7, Gm11915, Stoml2, Tdrd7, Anks6, Zkscan16, Zdhhc21, Ttc39b, ENSMUSG00000086413, Tusc1, Usp1, ENSMUSG00000085749,
Ctps1, Mycl, Mir6398, Pou3f1, Serinc2, Tent5b, Aunip, Rcan3, Capzb, Gm15969, H6pd, Smim1, Wrap73, AW011738, Phtf2, Tmem60, Atg9b, Agap3, ENSMUSG00000104190, Nub1, Prkag2os2, Ctbp1, Maea, Tada2b, Cfap184,
Gm43303, Lcorl, Tlr6, Septin11, Gm43173, Mrps18c, Helq, Gm43511, Gfi1, ENSMUSG00000090030, Gm43094, Ung, Sh2b3, Denr, Ogfod2, ENSMUSG00000085433, Gtf2i, Spacdr, Tecpr1, Gm43267, Samtor, Garin1b, Dennd11, Casp2, Herc6,
Atoh8, Dysf, Alms1, ENSMUSG00000097693, 1810044D09Rik, Lrrn1, Irak2, Atg7, Dcp1b, Adipor2, Gm44124, Clstn3, Tead4, Gm47861, Myadm, Cnot3, ENSMUSG00000085039, Sbk3, Clcn4, Mir5620, Six5, Gm25134, Tomm40, Smg9, Grik5,
Erf, ENSMUSG00000108925, Actn4, Zfp82, ENSMUSG00000097750, Lsr, Fam187b, Dpy19l3, Zfp507, E130304I02Rik, Plekhf1, Bcat2, Gm23042, Lysmd4, ENSMUSG00000109021, Ap3s2, ENSMUSG00000097699, Gm44704, Numa1, Galnt18, Gga2, Ubfd1, Ears2, Mylpf, Srcap,
Fbxl19, Hsd3b7, ENSMUSG00000108696, Abraxas2, Prr33, Mcoln1, Ctxn1, Gm7600, Gm6524, Grtp1, ENSMUSG00000099338, ENSMUSG00000074461, Kat6a, Mir486, Mir3107, Plekha2, ENSMUSG00000110148, Rab11fip1, Eif4ebp1, Asah1, Hapln4, Nr2f6, Gm37352, ENSMUSG00000118643, Itfg1,
Phkb, Chd9, Gm45335, Rrad, Has3, Zfhx3, Mir1957b, Tmem170, Gm15655, Gm26971, ENSMUSG00000110656, Cbfa2t3, Abcb10, Galnt2, Disc1, Fbxl12, Rp9, Adamts8, A030010E16Rik, Drc12, Ift46, ENSMUSG00000096202, ENSMUSG00000074373, Layn, Fdx1,
Stra6, Uaca, 2300009A05Rik, Gm16759, Trip4, Ppib, Fbxl22, Vps13c, Sltm, Tcf12, Atosa, Tent5a, Gm8661, Cep63, Anapc13, Atp2c1, ENSMUSG00000106208, Dhx30, Osbpl10, Ctdspl, Gm2415, Oxsr1, Scn5a, Zbtb47, ENSMUSG00000097820,
Gm47117, Ppp2r3d, Atp6ap2, Araf, Plxna3, Prrg1, Gm14842, Cited1, Zmat1, Pak3, Tro, Efhc1, Ogfrl1, ENSMUSG00000102762, Lman2l, Slc39a10, Mfsd6, Asnsd1, Gm28551, Asdurf, Stk17b, Coq10b, ENSMUSG00000103030, Mars2, Plcl1,
1700066M21Rik, 4930558J18Rik, Cflar, Raph1, Creb1, Ikzf2, Gm37738, Cab39, Ptma, ENSMUSG00000099848, Gm36970, Hdlbp, Phlpp1, Gm20753, Mcm6, Dars1, Cxcr4, Gm1627, Phlda3, Tnni1, Glul, Tor1aip1, Tor1aip2, Tor3a, Gm37212,
Mir199a-2, Dnm3os, Pou2f1, Gm26665, Uck2, ENSMUSG00000102909, Wdr26, Cnih3, Utp25, Esr1, Tab2, ENSMUSG00000097007, Gm24343, Gm48844, Ifngr1, Map3k5, Eya4, Ncoa7, Slc60a2a, Fig4, Sec63, Pdss2, Gm47433, Asf1a, Mcm9,
Rtkn2, 4930545H06Rik, Ccdc6, Bicc1, Chchd10, Prmt2, Tspear, C2cd4c, Bsg, Klf16, Thop1, Tle2, Gm15917, ENSMUSG00000112084, 1700113H08Rik, Gnptab, Nedd1, Mrpl42, Eea1, Kitl, Gm23698, Gm48903, Nup107, Lemd3, Gm35696,
Atp23, Zc3h10, Pa2g4, Eif4enif1, Pes1, Vps54, Ehbp1, Pank3, Ublcp1, Xtbd1, Zfp692, ENSMUSG00000098349, Natd1, ENSMUSG00000086674, ENSMUSG00000086677, Usp43, Atp1b2, Gm12319, Serpinf1, Gm12336, ENSMUSG00000102038, Hlf, Phospho1, B4galnt2, Osbpl7,
Gm11574, Rara, Krtap4-1, Acly, Psme3, Vat1, Nbr1, Ubtf, Map3k14, Polg2, ENSMUSG00000087393, Exoc7, Tmc8, Syngr2, Gm20708, Gm11752, Chmp6, Aatk, Faap100, Mcrip1, Gm17541, ENSMUSG00000075833, Lpin1, Atxn7l1, Dock4,
Zfp277, Strn3, ENSMUSG00000064663, 1700031P21Rik, Arf6, ENSMUSG00000052673, Vcpkmt, Zbtb25, Sptb, Churc1, Gm26796, Smoc1, Map3k9, ENSMUSG00000113303, Acot2, D030025P21Rik, Acyp1, Zc2hc1c, Tmed10, Ttll5, Erg28, Tgfb3, Gm48008, Vash1, ENSMUSG00000113088,
Mir6940, Tedc1, Pfkp, Inhba, Zfp184, Gm11280, Gm47150, Gm47157, Cdyl, 5033430I15Rik, Fgd3, Cks2, Smad5, Habp4, 9330111N05Rik, Gm4211, Tmem167, Xrcc4, F2rl2, Ankra2, Utp15, Cdk7, Ccnb1, Pde4d, Nr1d2,
Ube2e2, Camk2g, Gm30108, Zcchc24, Dcp1a, Rgr, Gm49123, Ttc5, Tep1, Gm26782, Cirop, Gm23596, Il17d, Gm49361, Gm48971, Trio, Tspyl5, Rims2, Eif3e, Emc2, Gm10373, Sybu, Washc5, Nsmce2, Tg,
Gm49422, Peg13, Nrbp2, Gtpbp1, Nptxr, Aco2, Phf5a, Rrp7a, Wnt7b, Plxnb2, Tmem106c, Wnt10b, Gm49458, Gm49494, Gm5475, Adcy9, Eef2kmt, Socs1, Sdf2l1, Abcf3, Gm15760, Eif4g1, P3h2, Dlg1, Tfrc,
Fyttd1, Fbxo40, Cpox, 4931420L22Rik, Sod1, ENSMUSG00000046119, Hlcs, Hmgn1, Mx2, Ezr, Zfp598, Mcrip2, Mir6969, Sik1, Gm26549, Zbtb12, ENSMUSG00000092368, Trim39, Mrps18a, Slc22a7, Gpr108, Trip10, Gm49871, ENSMUSG00000117335, Ptprm,
Gm41611, Sos1, Rhoq, Mcfd2, Nrxn1, Mir1b, Cables1, Mir1901, ENSMUSG00000097440, Osbpl1a, Gm49970, Rnf138, Zfp397, Fam13b, Cdc23, Nr3c1, Hsd17b4, Snx2, Ndst1, Txnl1, Wdr7, Gm37643, Prelid3a, Seh1l, Gm26910,
ENSMUSG00000097233, Kdm2a, Top6bl, Cst6, Cdc42ep2, Esrra, Dagla, Mir1192, Jak2, Sgms1os1, Ankrd22, Slc35g1, Ccnj, Marveld1, Pitx3, Cnnm2, Neurl1a, Xpnpep1, Prdx3, Proser2, Gm13293, Gm13375, Mir3087, Ccdc187, Egfl7,
ENSMUSG00000048316, Tbc1d13, Abl1, Uck1, Swi5, Bbln, Ak1, ENSMUSG00000085087, Mvb12b, ENSMUSG00000081421, Strbp, Gm13474, Arl5a, A430018G15Rik, Rprm, Pde1a, Harbi1, Atg13, Trim44, Sptbn5, Map1a, Serf2, Hypk, Zfp661, Mrps5,
F830045P16Rik, Mavs, Chgb, Ankef1, Mkks, Slx4ip, Gm56450, Macrod2, Dtd1, Sox12, Foxs1, Zfp341, ENSMUSG00000097602, Cnbd2, Scand1, Gm14224, ENSMUSG00000077990, Tti1, Rprd1b, Gm23925, Mybl2, Ube2c, ENSMUSG00000086453, Zfas1, Gm25878,
ENSMUSG00000098430, Gm14321, Pard6b, Mc3r, Stx16, Hrh3, Ythdf1, Pkia, Ca2, Cp, Atp11b, Noct, ENSMUSG00000105302, Bche, Platr10, Gask1b, ENSMUSG00000102191, Glrb, Rxfp4, Trim46, Adam15, Atp8b2, Mir190b, Gm23464, Tars2,
Sike1, Lrif1, Gm4610, Synpo2, Mcub, Pkn2, 9530052C20Rik, Gm43646, Syde2, Lyn, Nsmaf, Osgin2, Wwp1, Nkain3, Dnaja1, Mir207, Tesk1, Xpa, ENSMUSG00000099002, Gm25053, Slc31a2, Tle1, C630043F03Rik, Mpdz, Gm11268,
Psip1, Gm13273, 0610025J13Rik, Atg4c, Dhcr24, Coa7, Btf3l4, Faf1, Rad54l, Hpdl, Smap2, ENSMUSG00000098760, Trim62, Iqcc, Nkain1, Ahdc1, Gm22523, Stmn1, ENSMUSG00000092812, Ubr4, Plekhm2, Zfp984, Gm20707, Ctnnbip1, Vwa1,
Agrn, Dbf4, Slc25a40, Klhl7, Tyms, Selenoi, Ucn, Add1, Mir7036b, Jakmip1, Gm1043, Bod1l, Gm42555, Qdpr, ENSMUSG00000106808, Pgm2, Slc30a9, Nfxl1, Srd5a3, Shroom3, Coq2, Gbp11, Gm43592, Pigg, Gm43081,
Fbrsl1, Gm42596, Coro1c, Rfc5, ENSMUSG00000086075, Fbxo21, ENSMUSG00000088085, Gm43051, Oas1e, Trafd1, Gm42020, ENSMUSG00000104872, Camkk2, Gm43684, Anapc5, Vps37b, ENSMUSG00000106261, Abcb9, Rabgef1, Fzd9, Polr2j, Sh2b2, Mir8116, Sun1, Mir7037,
Medag, Wdr95, Asb4, Sdhaf3, Gm26774, ENSMUSG00000043340, Gm42547, 2210408F21Rik, Cald1, Slc37a3, Dennd2a, Trbv31, 2010310C07Rik, Tcaf2, Gm22122, Atp6v0e2, 1700026J14Rik, Gm19165, Chmp3, ENSMUSG00000107406, St3gal5, Rbsn, Brpf1, Ghrl, Tsen2,
M6pr, Foxj2, Gm26826, Pex5, Chd4, Mir7045, Tsen34, Mboat7, Zfp524, Fiz1, Zfp773, Mir3100, Gm45167, 9130221H12Rik, Itpkc, Plekhg2, Fbxo17, Zfp14, Gramd1a, ENSMUSG00000108711, ENSMUSG00000108334, Gm30684, Gm33989, ENSMUSG00000074141, Dbp,
Saa3, Nav2, Mkrn3, Nsmce3, Selenos, Gm45081, ENSMUSG00000108821, B130024G19Rik, Chaserr, Gm44734, Fes, Gm15880, Stard5, Gm16638, Nars2, C230038L03Rik, Gab2, Myo7a, Thap12, ENSMUSG00000086477, ENSMUSG00000097974, ENSMUSG00000099137, Stim1, Trim21, Btbd10,
Prkcb, Zfp688, Zfp696, Inpp5f, Plekha1, ENSMUSG00000086108, ENSMUSG00000109598, Sct, Mob2, Krtap5-5, Kcnq1ot1, Pnpla6, Ing1, Arhgef7, Cul4a, Lamp1, Ppp2cb, Lonrf1, Dlc1, Casp3, Primpol, Ing2, Sh3rf1, Psd3, Sh2d4a,
Zfp869, Pbx4, ENSMUSG00000079033, Ssbp4, Jund, Myo9b, Haus8, Ano8, Zfp882, Tecr, 1700067K01Rik, Syce2, Fbxw9, A230103J11Rik, Aktip, Gm45289, ENSMUSG00000046413, Nae1, Ca7, Hsd11b2, Tango6, Cmip, Mvd, Gm10612, Tcf25,
Rhou, Dcun1d5, Dync2h1, Arhgap42, Panx1, Bkgd, Yipf2, Tirap, Chek1, Scn3b, ENSMUSG00000111462, Nectin1, Arcn1, Kmt2a, Pts, Gm47077, Tspan3, Skor1, Gm2553, Clpx, Mindy2, Gm10642, Gnb5, Scg3, Plscr4,
Spsb4, Pik3cb, Mir7243, Gpr62, Qrich1, Cdc25a, Setd2, Mir26a-1, Trak1, Pomgnt2, ENSMUSG00000111873, Wdr44, Upf3b, Zbtb33, Hs6st2, Fate1, Gm14858, Uprt, Cenpi, Drp2, Mir7093, ENSMUSG00000084645, A230072E10Rik, Fam120c, Ap1s2,
Ca5b, Gm38120, Fam135a, Prim2, 1700001G17Rik, Zfp451, Fam168b, Plekhb2, ENSMUSG00000102985, 9330175M20Rik, Myo1b, Tmem237, Gm28411, Cdk5r2, Dnpep, Speg, Acsl3, Utp14b, Serpine2, Irs1, Nppc, Rab17, Scly, Per2, Pask,
Septin2, Sept2, Pam, Tfcp2l1, Slc35f5, ENSMUSG00000101015, Ccnt2, 2900009J06Rik, Rassf5, Gm37954, Slc45a3, Plekha6, Ptprv, Gpr37l1, Rnpep, ENSMUSG00000102277, Gm28501, 4933436E23Rik, Lamc1, Teddm2, Mir8114, Xpr1, Ralgps2, ENSMUSG00000101905, Cop1,
Ppox, Pfdn2, Nit1, Dcaf8, Fmn2, Cdc42bpa, Mixl1, Gm37422, D730003I15Rik, Pacc1, Ulbp1, Adgrg6, ENSMUSG00000111888, Gm29323, ENSMUSG00000112521, Fyn, Gtf3c6, Cep85l, Gm47641, ENSMUSG00000112710, Nrbf2, ENSMUSG00000112612, Krtap10-21, Krtap10-29, Krtap10-27,
Pcsk4, Reep6, Mex3d, Gng7, Zbtb7a, Nmrk2, Tle5, Cry1, Scyl2, 1500026H17Rik, Plxnc1, Acss3, Syt1, Thap2, Zfc3h1, Rab3ip, ENSMUSG00000112627, Gm48435, Rnf41, Myl6b, Mmp19, Drg1, Rnf215, Ewsr1, Tns3,
Upp1, ENSMUSG00000085652, Rab1a, Rhbdf1, Ifi47, Mgat1, Maml1, ENSMUSG00000085718, Slc22a5, 2810021J22Rik, Pigl, Trpv2, Pld2, ENSMUSG00000072768, Mir6926, Gm45027, Slc13a2, Slc46a1, Ccnq, Rnf135, Psmd11, Rad51d, Heatr6, Gdpd1, Gm11479,
Mtmr4, ENSMUSG00000018378, Tom1l1, Zfp652, Zfp652os, Gm11537, Pip4k2b, Mir8102, Gjd3, Krtap2-4, Gm52962, Gm14186, Krtap9-1, Klhl11, Meox1, Mpp3, Lsm12, Slc25a39, ENSMUSG00000092371, Ern1, Smurf2, ENSMUSG00000099125, Arsg, Rpl38, Cd300a,
ENSMUSG00000085072, 6030468B19Rik, Socs3, Card14, Endov, Foxk2, Gm6682, Gm48558, Ywhaq, Gm4419, Gm47860, Gm47878, Dcdc2c, Eipr1, Mir1938, Immp2l, Lrrn3, Prpf39, ENSMUSG00000089153, Nin, Dact1, Hif1a, Dbpht2, Vti1b, Slc8a3,
Gm48242, Eml5, Calm1, Trip11, ENSMUSG00000093579, Ppp4r4, Bdkrb2, Evl, Gm16596, Gm17111, Wdr20, Cdc42bpb, Pacs2, Crip1, H4c3, Prpf4b, Nedd9, Gm10790, Sirt5, Fam8a1, Id4, A330033J07Rik, Unc5a, Idnk, Gm48295,
Gkap1, Dapk1, Fancc, Gm29501, Marveld2, Depdc1b, ENSMUSG00000090358, Nim1k, ENSMUSG00000114369, Thrb, Dusp29, Txndc16, Gpr137c, Styx, Cmtm5, Cryl1, Xpo4, Dleu7, Fzd3, Trim35, 1700001G11Rik, Ppp3cc, Itm2b, Naa16, Gpr180,
Ttc33, ENSMUSG00000087532, Gm48956, Trps1, Tmem71, Myh9, Kctd17, Gga1, ENSMUSG00000116125, Mrtfa, 4930483J18Rik, L3mbtl2, Siral2, Fbln1, Gramd4, Larp4, ENSMUSG00000100084, Dip2b, Pou6f1, 1110013H19Rik, Galnt6, Igfbp6, Map3k12, Hoxc10, Zfp385a,
Crebbp, Rmi2, Ypel1, Lztr1, Arvcf, Etv5, Tnk2os, Slc12a8, Heg1, Gm49734, Scaf4, 1700029J03Rik, Dop1b, Gm48984, Gm41505, Gm49632, Rsph3a, Gm1604a, ENSMUSG00000116860, ENSMUSG00000116851, Pgp, Bricd5, Nherf2, Ndufb10, Anks1,
Gm23887, Gm50016, Btbd9, Gm50240, U2af1, B3galt4, Tnfrsf21, Cdc5l, B230354K17Rik, Sema6b, Plin3, Ranbp3, Gm46575, Gm49862, Gm9320, Gm49909, Wdr43, ENSMUSG00000117637, Clip4, Prkd3, Msh6, Arhgap12, Gm7523, Cabyr, Galnt1,
Fhod3, ENSMUSG00000054745, Snora74a, ENSMUSG00000104863, Ecscr, Gm41693, Wdr55, Gnpda1, Ndfip1, Jakmip2, Kcnn2, Lmnb1, Marchf3, Ctxn3, Isoc1, Slc26a2, 2900057B20Rik, St8sia5, ENSMUSG00000073532, Gm37216, Kmt5b, Tcirg1, Gstp1, Syt12, Rnaseh2c,
Sipa1, Cdc42bpg, Prdx5, Trmt112, Gnaq, Rfk, Rcl1, Pcgf5, Ppp1r3c, Fgfbp3, Cutc, Cox15, Dnmbp, Erlin1, Lbx1, Slc68a1, Sufu, Calhm1, Eno4, Nanos1, Meig1, Prpf18, Rsu1, Gm13270, Zmynd19,
Ptgds, Prrt1b, Odf2, Pkn3, Endog, Sh3glb2, BC005624, Fbxw2, Phf19, Scai, Gm13522, ENSMUSG00000025201, ENSMUSG00000085029, Phospho2, Cfap210, Itga4, Nckap1, Smtnl1, Slc39a13, 4631405J19Rik, Gm10804, Traf6, Caprin1, Lpcat4, Rmdn3,
Tmem87a, Ganc, Trp53bp1, Gm14011, Smox, 5330413P13Rik, Tmx4, Crnkl1, Cfap61, Cst3, 1700030C14Rik, Nol4l, Commd7, Efcab8, Chmp4b, Rpl5-ps2, Rbl1, Mafb, Sgk2, Ttpal, Tomm34, Ncoa5, Mocs3, Dpm1, ENSMUSG00000093752,
Nfatc2, Dnajc5, Hey1, Pgrmc2, Gm20402, Pfn2, Selenot, Slc33a1, Gm26850, 6430573P05Rik, Npy2r, Dclk2, Rit1, Krtcap2, Tpm3, Chtop, Sprr1a, Adamtsl4, BC028528, Otud7b, Polr3gl, Ankrd34a, Ampd1, Kcna3, Gstm5,
4933431E20Rik, Gm43746, Clcc1, A530020G20Rik, Ap1ar, Gm43653, Lef1os1, Nfkb1, Dnajb14, Bmpr1b, ENSMUSG00000105619, Ddah1, Ankrd13c, Srsf11, Bpnt2, Ca8, Ndufb6, Myorg, Rusc2, Nans, ENSMUSG00000084144, Txn1, Gm11209, Tlr4, Bnc2,
Cntln, Pgm1, Ror1, E130102H24Rik, Gm12746, Cdcp2, Tesk2, ENSMUSG00000087807, B4galt2, Gm12841, Rhbdl2, Sf3a3, Map7d1, Adprs, Ago3, Txlna, Epb41, ENSMUSG00000083368, Xkr8, Fam76a, Sytl1, Pdik1l, Trim63, E2f2, Rap1gap,
Rap1gapos, Micos10, Clcnka, ENSMUSG00000086061, Hspb7, Mad2l2, Ubiad1, Ciroz, Fndc10, Dvl1, Cdk14, ENSMUSG00000089244, Abcb8, Slc4a2, Rheb, Lmbr1, ENSMUSG00000097561, Slc30a3, Zbtb49, Lyar, Cpeb2, Gm42462, Rfc1, Tmem33, Gm40314,
Usp46, ENSMUSG00000072852, Rufy3, Aff1, ENSMUSG00000096561, Lrrc8d, Gm35315, A630023P12Rik, Gm42778, Mir7027, Gm13827, Hrk, Kmt5a, Ccdc92, Tmem270, Stx1a, Baz1b, Orai2, Ufsp1, Gm43012, 6330403L08Rik, Spdye4b, Rbak, Baiap2l1, Dmrt1i,
Smurf1, Arpc1a, Tex26, ENSMUSG00000107164, Hsph1, Rpa3, Umad1, Gm45062, Lmod2, Gm22267, Prrt4, Impdh1, Ahcyl2, Ube2h, 1700095J07Rik, Copg2, ENSMUSG00000085321, D630045J12Rik, Parp12, 4930599N23Rik, Kdm7a, Gm49041, Tmem178b, Trbv3, Mir148a,
Snx10, Hoxa1, Hotairm1, ENSMUSG00000098537, Pde1c, Vamp8, Tgoln1, Gm43890, ENSMUSG00000107926, Gata2, ENSMUSG00000045095, Kbtbd8, ENSMUSG00000085413, Mitf, ENSMUSG00000088699, Slc6a13, Lpcat3, Ptpn6, Gnb3, Mlf2, Crebl2, Abcc9, Gm43909, Sspn, Gm44973,
Slc1a5, Ptgir, Zfp428, Phldb3, Dedd2, ENSMUSG00000108523, Ltbp4, Zfp36, Gm44710, Hpn, Scn1b, Gm10640, Gm38285, Atf5, Nup62, Gm32031, Mir344g, A330076H08Rik, Adamts17, Synm, Gm45102, Isg20, Arpin, Cib1, Gdpgp1,
Hddc3, Xrra1, Spcs2, Dnajb13, Stk33, 1700095J03Rik, Tmem9b, 4930431P19Rik, Ampd3, Parva, Rras2, Plekha7, Gm44777, Gprc5b, Polr3e, ENSMUSG00000053081, Usp31, Cog7, Gm44987, Rabep2, Doc2a, Gm21974, Vkorc1, Acadsb, Ikzf5,
Chst15, Gm10584, Adam12, ENSMUSG00000050066, Pwwp2b, Rassf7, Gatd1, Krtap5-24, Efnb2, Col4a1, Col4a2, Spaca7b, Mcf2l, Pcid2, Fbxo25, ENSMUSG00000081316, Zdhhc2, Lrp2bp, Ankrd37, Tll1, Comp, Rex1bd, Pik3r2, ENSMUSG00000100691, Colgalt1,
1700011L22Rik, Tbc1d9, ENSMUSG00000074215, Calr, Gm45290, ENSMUSG00000099465, B3gnt9, Elmo3, Ctcf, Wwp2, Ist1, Fa2h, Mbtps1, Mir7687, Clmb, Afg3l1, Egln1, ENSMUSG00000077614, Mir7650, Smco4, Chordc1, Col5a3, Cdc37, Timm29, Zfp810,
ENSMUSG00000111166, Rpusd4, Sir2l1, Gm5055, Gm35177, Usp2, Upk2, Bcl9l, Cadm1, Ncam1, Dlat, Nrg4, Tmem266, Rcn2, Gm36940, Ulk3, Islr2, 1600029O15Rik, B930092H01Rik, Uchl4, Rab11a, Dennd4a, Mtfmt, ENSMUSG00000065037, C920006O11Rik,
Gm47499, ENSMUSG00000103710, Snx14, Plod2, B430319G15Rik, Bfsp2, Nprl2, Cyb561d2, Slc38a3, Slc26a6, Col7a1, Dync1li1, Cmtm7, Cmtm8, Gm18489, Gm16295, Nktr, Flicr, Ppp1r3f, Bcor, 5730405O15Rik, Usp9x, Bcorl1, Fhl1, Mecp2,
Gdi1, Klhl15, Gm53011, ENSMUSG00000085314, Gm14902, 5330434G04Rik, Fndc3c1, Nap1l3, Cstf2, Tceal9, Rab9b, Tsc22d3, Atp6v1h, Cspp1, Msc, ENSMUSG00000054493, Ube2w, Gm38342, Ptp4a1, Cnnm3, Gm38033, Gm42417, Gm5099, Mettl21e, Gm28906,
Gm31812, Nab1, ENSMUSG00000101129, Stradb, ENSMUSG00000085965, Gm37198, Plekhm3, Zfand2b, Slc4a3, Rnf228, Sgpp2, Pid1, Akp-ps1, Gm28723, Thap4, Ppip5k2, Gm37779, Rnu4atac, ENSMUSG00000107722, Epb41l5, ENSMUSG00000101386, Optc, Gm37333, Nav1, Igfn1,
Ivns1abp, ENSMUSG00000100954, Nmnat2, Gm38009, BC034090, Lhx4, Rc3h1, Tnfsf4, Atp1b1, Gm16565, Alyref2, ENSMUSG00000091993, ENSMUSG00000094668, Spta1, H3f3a, H3f3aos, Gm37516, Aida, Brox, Rab3gap2, Kcnk2, ENSMUSG00000104507, Rps6kc1, Vash2, Syne1,
Cnksr3, Utrn, ENSMUSG00000046463, ENSMUSG00000065870, Snord3a, Sesn1, Gm47392, Hace1, LOC100504180, Sh3rf3, Tspan15, Vps26a, Lrrtm3, Gnaz, Lrrc75b, Gm20441, Krtap10-28, Krtap10-30, Krtap10-10, Abca7, Atp5f1d, Cirbp, Adat3, Scamp4, Zfp938,
Uqcc6, 1500009L16Rik, Gm19989, Gm48851, Kcnc2, Irak3, Gns, Tsfm, Marchf9, Gm31793, ENSMUSG00000087111, Osbp2, Dbnl, Camk2b, Zmiz2, Lgalsl, Papolg, ENSMUSG00000084769, Gm12094, Asb3, Snrnp25, Fbxw11, ENSMUSG00000082116, Mapk9, Rmnd5b,
Fstl4, Slc36a1, Sap30l, ENSMUSG00000083657, Usp22, Arhgap44, Rnf227, Pimreg, Rilp, Eral1, Unc119, Poldip2, Vma12, Adap2os, Rhot1, Rffl, Bcas3, Tob1, Mrpl27, Eme1, Fam117a, Ngfr, Sp2, Tbx21, Cisd3,
Gm52961, Krtap4-13, Hap1, Jup, Stat3, Coasy, Plekhh3, Etv4, Atxn7l3, Tlk2, ENSMUSG00000099681, Gm11706, Slc39a11, Cpsf4l, Dnai2, Cdr2l, Mrpl38, Foxj1, Snord1a, Snord1b, Snhg20, ENSMUSG00000088529, Mir6516, Cbx4, Eif4a3,
Nptx1, Baiap2, Gm11767, Gps1, Rfng, Slc16a3, Gm28192, Sectm1b, Ddx1, Grhl1, Mia2, Fancm, Gm47870, ENSMUSG00000113302, Arid4a, 3110056K07Rik, Pcnx4, Sgpp1, Zfyve26, Exd2, Dpf3, Psen1, Gm47819, Fos, Kcnk10,
Foxn3, Fbln5, Gm47648, Hhipl1, Begain, Gm34081, Dync1h1, Gm35558, Ankrd9, Zbtb42, Chrm3, E2f3, Rreb1, Mcur1, Bicd2, Slc34a1, Dok3, ENSMUSG00000114452, Mterf3, Ndufs6, Mrpl36, Rfesd, Gpr150, Ccnh, Vcan,
Acot12, 4833422C13Rik, Mtx3, Gm47216, Wdr41, Gm48609, Arhgef28, ENSMUSG00000092116, Gtf2h2, Gm29341, Plpp1, Mocs2, Zbtb35, Abhd6, Gm22499, ENSMUSG00000114548, Usp54, ENSMUSG00000099966, ENSMUSG00000114875, Gm37590, Dlg5, Arhgef3, Ldb3, Tspan14, Fermt2
